Organism: Homo sapiens
Source: UniBind robust binding sites
Method: ChIP-seq peaks with a well-placed motif match, within 1000 bases of a transcription start site; from most of the collection's experiments

Genes with a site, most supported first (95):
POLDIP3, Z93241.1, RNU12, RNU5E-4P, TAF12, AL360012.1, RNU11, RNU5D-1, MIR4422HG, RNVU1-22, H2BC18, BOLA1, H2AC21, ARPC5, ENSG00000203709, ENSG00000289071, RNU5A-8P, LOC101927143, WDR74, RNU2-2, NADSYN1, RNF169, MTRF1LP1, POU2F3, C12orf57,
RNU7-1, U47924.2, DNAJC14, TMEM198B, MIRLET7I, LINC01465, AC048341.2, ATXN2, ATXN2-AS, GPR18, RNU6-7, AL161665.2, RNU6-8, RNU6-886P, ENSG00000241984, RNU5A-1, RNU6-1, RNU7-195P, RNA5SP427, ZBTB4, ENSG00000181222, ATP1B2, ENSG00000279602, TTLL6, LOC124904154,
ENSG00000290039, MIR4526, MED16, RNU6-9, BABAM1, ENSG00000269307, FCHO1, AC080075.1, Y_RNA, JAG1, ENSG00000236869, SUCNR1, RTP4, AC005618.1, LINC02525, E2F3, ENSG00000289981, H2BC14, H2AC14, H2BC17, H2AC17, PRRC2A, ENSG00000289375, TMEM217, TMEM217B,
AL023581.2, ZMIZ2, ENSG00000230564, VOPP1, NAPEPLD, ENSG00000286171, AC073140.2, RNY1, GHET1, ENSG00000234565, AC004908.2, RPL19P13, ASNSP4, KANK1-AS1, NFIB, CCDC107, RMRP, RC3H2, RNU6ATAC, SCARNA23

Transcription factor: POU2F1 (POU class 2 homeobox 1)
